Organism: Homo sapiens
Source: DSigDB
Evidence: approved drug, PubChem bioassay activity

Targets (2):
- KLK7 (kallikrein related peptidase 7)
- SLC5A7 (solute carrier family 5 member 7)

Compound: Moxifloxacin hydrochloride
